Gene list: Hemeralopia familial
Species: Homo sapiens
Database: Enrichr library Rare Diseases GeneRIF ARCHS4 Predictions
Set type: genes associated with a disease
Resource: https://www.ncbi.nlm.nih.gov/gene/about-generif

Genes (200):
FAM47E FMO5 MRNIP FAM221A ASB3 SFT2D2 KIAA1671 HSD17B2 ZNF280D CFLAR GSTO2 EFCAB6 RP11-536C10.3 KIAA2012 TCAF2 PLCD3 RGS12 STARD9 NCMAP CFAP54 DNAH7 MICAL3 BCO1 MST1 TRIM41
SLC29A4 TMT1A PATJ CYB5R5 RILPL1 DCDC1 FRK MORN3 CCDC125 ZC3H11D CCDC30 EYS WDPCP TMEM45A RP5-1000K24.2 TIGD1 CCDC57 EFCAB12 SIK2 SLC34A3 SLC27A1 SPATA6L PCARE RCVRN ZSWIM8
INTU IQANK1 TOGARAM2 ADAMTSL3 ADAM32 PPIP5K1 PLXNB1 FYB2 PKD1L2 MTRFR IMPG2 FAM228B CYSLTR1 ARPIN TACC2 TEX2 NEDD4 NXNL2 ABCC6 SERPINF1 SHISA9 RGR EFHC1 ZNF264 WDR90
CEP126 ERVW-1 ABCA4 RP11-455G16.1 MROH1 CCDC122 PEX26 RASEF MYLK3 PLEKHA1 CFAP69 RPS6KL1 WDFY3 TMEM182 ABCA6 RP11-568K15.1 CCDC169 ATP10B APOL4 RAB11FIP3 CLN5 AACS HELB TIPE1 HTN1
PTPN3 CLMN UNC80 TMEM212 GLIPR1L2 RP11-153M7.3 TEX9 LHFPL5 ACSM2A AC008072.1 MYORG PDE6A TRIM73 GOLGA2P5 SCAND2P ODF2L RPAP2 GK5 MCF2L2 KCNC4 NOPCHAP1 RLBP1 CDKL5 FSIP2 SULT1B1
ZNF37A RP11-124L9.2 ZNF670-ZNF695 SBF2 BLOC1S6 TTC7B SPTLC3 ZNF445 HCAR1 EPN1 CLIP1 FAM241A RP11-307A17.2 NUPR1 AP002962.1 CFAP221 GNAT1 ZBTB8B SLC27A5 TBC1D8 SRD5A1 ALPK1 OPA3 ASTN2 AL023806.1
SCAMP4 ZNF621 EPB41L4A HNRNPA1P54 CHST6 OLA1P3 RHO C4BPB ARHGAP39 B4GALNT2 MIPOL1 MLXIPL TMEM184A POTEC SZT2 SLC35E3 SLC6A20 AGO3 TPH2 ACOT11 TCTN1 ZNF471 ASPA ABCA9 AP4S1
RPS6KA5 TRPM4 MPV17L ATP9B WTIP ATXN3 IMPG1 KCNV1 FBXO15 ARHGEF12 C2orf81 TSLIG3C VPS53 MBD5 RBP3 KYNU KLB USH2A AKR1B15 PLD1 ECHDC2 HOOK3 KIAA1328 CYP3A5 SPIRE2
